poly(A) RNA polymerase activity
Saccharomyces cerevisiae S288C, Gene Ontology annotations

Catalysis of the reaction: ATP + RNA(n) = diphosphate + RNA(n)-3'-adenine ribonucleotide. The primer may be an RNA or DNA fragment, or oligo(A) bearing a 3'-OH terminal group.

Identifier: GO:1990817
Synonyms: polynucleotide adenylyltransferase activity; RNA adenylating enzyme; RNA adenyltransferase activity; RNA adenylyltransferase activity
Parent terms: is a adenylyltransferase activity
Aspect: molecular function
Evidence codes: IBA biological aspect of ancestor; IDA direct assay; IEA electronic annotation; IGI genetic interaction; IMP mutant phenotype; ISS sequence or structural similarity

Genes annotated directly (5):
- AIR1 (TRAMP complex RNA-binding subunit): contributes to, IDA PMID:15935759; IGI with AIR2 PMID:15935759
- AIR2 (TRAMP complex RNA-binding subunit): contributes to, IDA PMID:15935758; IDA PMID:15935759; IGI with AIR1 PMID:15935759
- PAP1 (polynucleotide adenylyltransferase PAP1): enables, IDA PMID:17850751; IDA PMID:1840648; IEA; IBA
- PAP2 (non-canonical poly(A) polymerase PAP2): enables, IDA PMID:12062100; IMP PMID:15828860; IDA PMID:15935758; IDA PMID:15935759; 8 more
- TRF5 (non-canonical poly(A) polymerase TRF5): enables, IDA PMID:16260630; IDA PMID:16374505; IGI with PAP2 PMID:16374505; IGI with RRP6 PMID:16374505; 4 more
